autosomal dominant keratitis
Drosophila melanogaster, Alliance of Genome Resources disease annotations

A keratitis characterized by corneal opacification and vascularization and foveal hypoplasia that has material basis in heterozygous mutation in the PAX6 gene on chromosome 11p13.

Identifier: DOID:0111383
Synonyms: dominantly inherited keratitis; hereditary keratitis
Parent terms: is a autosomal dominant disease; is a keratitis
Evidence codes: IEA electronic annotation

Associated genes (1):
- toy (twin of eyeless): implicated via orthology, IEA based on PAX6 (Hsa)
